# thyroid hormone metabolic process

Organism: Danio rerio
Source: Gene Ontology annotations
Aspect: biological process
Evidence codes: IBA biological aspect of ancestor

The chemical reactions and pathways involving any of the compounds secreted by the thyroid gland, largely thyroxine and triiodothyronine.

Genes annotated directly (2):
- dio1 (iodothyronine deiodinase 1): involved in, IBA
- dio3a (iodothyronine deiodinase 3a): involved in, IBA

Further genes annotated to more specific terms (2):
duox, klc2

Identifier: GO:0042403
Synonyms: thyroid hormone metabolism
Parent terms: is a modified amino acid metabolic process; is a phenol-containing compound metabolic process; is a hormone metabolic process
Child terms with annotated genes: thyroid hormone generation (2); thyroid hormone catabolic process (1)
